ARID3B (AT-rich interaction domain 3B)
Homo sapiens, ChEA3 tissue library, ovary

Content: genes co-expressed with the factor in samples of this tissue

Co-expressed genes (300):
RP11-543B16.2, RP11-121C6.4, AP000563.2, CCT4P2, RPL32P34, CYP4F30P, RP11-326L9.2, ZRSR2, FRG2MP, AC004062.2, AC006499.1, PGAM1P13, WASF1P1, CTD-2535P7.1, CTC-320C6.1, RPL32P9, UBL5P4, FUNDC2P4, CTD-2562G15.2, RP11-433C9.3, TUBBP9, GOLGA2P4, FRG2DP, RPL31P2, ARL5AP4,
NRBF2P3, RP11-69H7.4, ANKRD26P2, FOXP3, CNGA2, AC092570.3, VDAC1P3, RP11-24M17.5, AP004290.1, KNOP1P2, IGHV3-60, FGF20, PPP1R11P1, DEFB132, RP11-507M3.1, XX-FW81066F1.2, RP5-937E21.8, AC011290.5, SC22CB-1E7.1, ANKRD36P1, RP4-614C10.1, SMPD4P1, RP4-566D2.1, BTBD6P1, RP11-365F18.3,
RP11-460B17.1, HMGB3P9, SIRPAP1, NPM1P52, RP11-692M12.5, RP11-247I13.3, YPEL5P1, TUBA3C, ACTL7B, GOLGA2P9, TRIOBP, GLULP6, HNRNPA1P29, LL22NC03-24A12.9, SLC4A1APP1, RP11-65J3.6, NUTM2B, VSIG8, RP11-15E1.4, RP11-447L10.1, AHI1, PHF5AP1, RP11-613E4.4, NMD3P2, IGLV1-36,
RP11-426L16.10, IGHV3OR16-10, CH17-128G5.1, RPSAP70, KRTDAP, CCNB2P1, RPEP4, DNM1P51, PPP1R2C, AL513122.1, RPS4XP16, RP11-1H8.4, RCN1P1, LOC100421166, AC073610.5, MTND4P4, IGHV3OR16-15, NXF3, BTF3P11, PRSS48, TINCR, RP11-720N19.1, RP11-78H18.2, LILRB1, TSSK5P,
GSTM1, LINC00431, RP11-813B8.1, CKLF-CMTM1, RPL23AP86, PRSS36, RP11-152C15.1, RP11-154D3.1, RP11-403E24.1, HTR3B, AC007679.4, IGHV1OR15-6, ST3GAL3, KCTD10P1, MTND5P7, RP11-32B5.1, OR4A42P, SPATA33, ZNF436, RP11-635N19.2, CLN8, RP11-834C11.7, SHISA6, KCNV1, LIN28A,
UGT2A1, GPATCH4, RP13-395E19.4, KCNA6, VDAC1P6, NES, URAHP, NR6A1, IGHV2OR16-5, CNN2P7, BCAR1P1, AL513523.1, AL513523.2, RPL17P25, TRAF3IP3, IGHV7-81, SKP1P1, TTC21A, FRS3, FGFBP3, APOBEC3F, RP3-423B22.5, AC068044.1, AP000357.4, ENO4,
UNC93B5, NUDT1, RP11-378J18.10, ATXN7L1, CER1, TBC1D25, ALAS2, RP3-344J20.1, AC005300.5, AIFM2, RP11-190G13.4, TSGA10, DUXA, VAT1L, POU5F1, FOXO6, HERC2P10, SYT7, GET1P1, RP1-302G2.5, TIFA, KRT17P2, RP11-573M3.3, NT5C1B-RDH14, KRT8P2,
TUBB2B, ZBTB32, AC136616.1, MYLK2, GABRA6, RP11-125H8.1, CD8B, CYP2G1P, RP11-157J24.1, GOLGA6L7, KREMEN2, DNAAF8, HES3, IGHV3-63, CYP4F27P, PRTG, F2RL2, SDR39U1, SLC10A7, MUM1, TRERF1, STRADA, RP11-159H22.1, RP11-486M3.3, GRK6,
CLCNKA, RP11-12A2.1, PIP5KL1, VRTN, PMEL, AC026150.6, RP11-771F20.1, SDHAP1, TLK2, RCOR2, ENPP7P2, OTX2, RP11-335G20.7, JAKMIP1, GOLGA5P1, ZNF34, PRORY, DMRT3, AACSP1, RP11-204C16.4, ARRDC5, WNT10B, NPM1P30, FBXW4P1, ZNF419,
WNT8A, TEX55, RPSAP69, SLC25A38, GPATCH2, ZNF630, RP5-1092L12.2, RP13-228J13.6, DTX2, RPL9P3, RP11-299H22.3, KRT8P41, FBXL19, BMPR1AP2, RP11-597G23.1, GABBR1, SERHL2, COL2A1, TRGV2, RAB28, RPL5P24, ZNF589, SLC2A3, LRRC4, TUBB2A,
FAHD2CP, AMPD1, NXN, RPL29P11, LIG3, SPSB4, PIP4K2B, WASHC2FP, TKTL1, RP11-318G8.1, RP3-323B6.1, TSPAN19, BTF3P6, KCTD7, CRIP3, TFAP2E, DFFBP1, FGF11, SMIM29, AC016292.3, ACTG1P22, HCRTR1, NAB2, RP11-241F15.9, CTB-47B8.1,
CICP9, RPL29P14, CZIB, FGF4, THAP2, ZSCAN20, GHRH, AC145212.2, PLPP7, NEURL4, ANKRD16, NUTM2A, RP11-640N20.9, LCTL, C11orf42, AC108938.5, METTL22, IFFO1, ZIC2, MUC1, SAFB, PPP1R3E, CCDC28B, CMTM1, SVIL2P
